potassium ion transmembrane transporter activity
Homo sapiens, Harmonizome dataset GO Molecular Function Annotations 2015

Catalysis of the transfer of potassium ions (K+) from one side of a membrane to the other. (Gene Ontology, GO_0015079)

Link: http://amigo.geneontology.org/amigo/term/GO:0015079
Set type: molecular function

Genes (136):
KCNH1, KCNK1, PKD2, KCNJ1, KCNK10, KCNAB2, MTMR6, KCNJ8, KCNC3, KCND1, KCNK18, ATP1B2, KCNB2, KCNE5, SLC9A7, KCNC4, KCNAB1, KCNMB1, KCNS2, KCNMB2, KCNB1, KCNN4, KCNA10, KCNE2, ATP1A4,
KCNN2, KCNS1, KCNJ13, KCNC2, KCNK7, CNGB3, KCNH2, KCNMB4, KCNA5, KCNA2, KCNIP2, KCNK5, ABCC8, TMEM38B, KCNF1, KCNC1, HCN3, KCNJ14, SLC24A2, KCNA3, HCN4, KCNV2, CNGA3, KCNIP1, KCNE3,
KCNJ10, ATP1B1, KCND2, KCNH4, KCNK16, KCNMB3, KCNJ2, FXYD2, KCNN1, ABCC9, TRPM5, ATP4A, KCNQ5, KCNK17, AQP1, CNGB1, KCNQ4, KCNK4, KCNK6, KCNG3, TMEM38A, KCNJ4, KCNJ16, KCNH3, KCNG1,
ATP1A1, SLC24A1, CNGA2, CCT8L2, KCNV1, KCNG4, HCN1, KCNIP4, PKD2L1, KCNIP3, ATP12A, KCNJ15, SLC24A4, KCNMA1, SLC24A5, KCNK13, KCNG2, KCNAB3, KCNA6, KCNJ11, KCNK12, KCND3, HTR3A, CNGA4, KCNK15,
CNGA1, KCNA7, KCNE4, KCNJ12, KCNK3, KCNE1, ATP1A2, KCNQ3, KCNJ6, KCNQ2, KCNH6, KCNK9, KCNJ3, KCNA1, ATP1A3, HCN2, KCNN3, KCNH7, REST, KCNU1, SLC24A3, KCNK2, KCNA4, KCNT2, KCNT1,
KCNQ1, KCNJ9, KCNS3, KCNH5, SLC9A8, HPN, KCNH8, KCNJ5, FXYD4, ATP4B, ATP1B3
